Gene list: PMC4548914-12866 2015 508 MOESM1 ESM.xlsx-GLU Vs HMO HMO up-Gene
Species: Homo sapiens
Database: Enrichr library Rummagene signatures
Study: PMC4548914
Set type: gene sets mined from supplementary tables of open-access papers
Resource: https://rummagene.com/

Labelled up (96):
TMEM40, FOXD4L4, DDIT3, DAPK3, PRPH, MT2A, S100A2, KCNK7, THAP7, OSGIN1, KRT17, CDK5R2, RP9, CHRNA10, ZNF296, HSD17B3, CPTP, FKBPL, GJC2, PCSK1N, HAPLN2, SELENOM, NOP16, TRIR, TSR3,
METTL1, PRR7, LIME1, KPNA7, SLX1A, FERMT3, PHLDA3, UPP1, PYCARD, ROM1, CKB, ZNF205, FOXD4L5, FAM131C, AGPAT2, LY6K, LTB, DDT, JAML, MIA, SURF2, TAF13, ID3, CTU1, FOSL1,
TTLL9, ECE2, RPP25, MT1X, CST6, FOXD4L1, RHOD, SLX1B, FOXD4L3, BAG1, NCF4, TMEM121, PDF, FGF18, TRMU, ARID5A, NME3, ATG101, RHOV, MED18, SPAG4, NNMT, RNF25, UFSP1, IER2,
DOHH, SERTAD1, SPATA2L, POMP, FOXD4L6, GLRX, FOXD4, TCAP, RAB34, SYT8, ZNHIT2, CA9, TNNI2, DDTL, MRPS17, SFN, CLTB, SAC3D1, TIGD5, HOXC8, PHLDA2
